Organism: Drosophila melanogaster
Source: FlyEnrichr library GO Biological Process GeneRIF Predicted zscore
Set type: genes predicted for the term from their co-expression with genes already linked to it

Genes (30):
Art1, asl, asun, aurB, ball, Bub3, Caf1-55, Cdc6, CoRest, dUTPase, HDAC1, Hel25E, His2Av, Hpf1, Incenp, MRG15, Pbp49, pch2, pea, polo, pont, Prp40, Ran, Sce, Snr1,
Spc25, Su(var)205, sub, U2af50, YL-1

Gene list: DNA replication checkpoint (GO:0000076)
